microRNA set: UDP-galactose:beta-N-acetylglucosamine beta-1,3-galactosyltransferase activity (GO:0008499)
Species: Mus musculus
Database: miEAA, GO Annotations indirect mature

microRNAs (19):
- mmu-miR-129-5p
- mmu-miR-136-5p
- mmu-miR-149-5p
- mmu-miR-15a-5p
- mmu-miR-17-5p
- mmu-miR-19b-3p
- mmu-miR-208a-5p
- mmu-miR-223-3p
- mmu-miR-301b-3p
- mmu-miR-340-5p
- mmu-miR-362-5p
- mmu-miR-466b-3p
- mmu-miR-466c-3p
- mmu-miR-466p-3p
- mmu-miR-5098
- mmu-miR-590-3p
- mmu-miR-677-5p
- mmu-miR-686
- mmu-miR-9-5p
